19458276-Table3
Homo sapiens, Harmonizome dataset GeneSigDB Published Gene Signatures

Study: PMID:19458276
Link: http://genesigdb.org/genesigdb/signaturedetail.jsp?signatureId=19458276-Table3
Set type: PubMedID
Association: gene-PubMedID associations by PubMedID of publication reporting gene signature
Measurement: association by data aggregation

Genes (30):
SERPINF1, GNPAT, HP, AGT, HSD11B1, CXCL12, LEP, ACADM, LPL, GPD1, VEGFA, CAV2, FASN, RETN, STAT6, RAB3D, CEBPB, SLC2A4, SPARC, CPT2, F3, C3, FABP4, GPAM, COL6A2,
CCND3, CST3, SREBF1, CLIC4, CAV1
